# C12orf4

Organism: Homo sapiens
Source: miEAA, NPInter mature

microRNAs (11):
- hsa-miR-130a-3p
- hsa-miR-142-3p
- hsa-miR-155-3p
- hsa-miR-18a-3p
- hsa-miR-18b-5p
- hsa-miR-301a-3p
- hsa-miR-374a-3p
- hsa-miR-374b-3p
- hsa-miR-4735-5p
- hsa-miR-5590-3p
- hsa-miR-6835-3p
